microRNA set: Skida1
Species: Mus musculus
Database: miEAA, miRTarBase mature

microRNAs (3):
mmu-miR-758-3p, mmu-miR-301b-3p, mmu-miR-24-3p
